# mitotic cell cycle (M4.7)

Organism: Homo sapiens
Source: Blood transcription modules (Li and others, 2014)

Genes (21):
- PLK4 (polo like kinase 4)
- PKMYT1 (protein kinase, membrane associated tyrosine/threonine 1)
- EXO1 (exonuclease 1)
- SGO2 (shugoshin 2)
- PLK1 (polo like kinase 1)
- CDC25A (cell division cycle 25A)
- CDC25C (cell division cycle 25C)
- CDT1 (chromatin licensing and DNA replication factor 1)
- CEP72 (centrosomal protein 72)
- E2F8 (E2F transcription factor 8)
- CCNB2 (cyclin B2)
- SHCBP1 (SHC binding and spindle associated 1)
- CDK1 (cyclin dependent kinase 1)
- TUBG1 (tubulin gamma 1)
- NEK2 (NIMA related kinase 2)
- CKAP5 (cytoskeleton associated protein 5)
- CCNB1 (cyclin B1)
- CEP76 (centrosomal protein 76)
- CCNA2 (cyclin A2)
- FOXM1 (forkhead box M1)
- CEP152 (centrosomal protein 152)
